Organism: Homo sapiens
Source: DrugCentral

Targets (24):
- PDE11A (phosphodiesterase 11A): pKi 6.4; enzyme
- PDE6H (phosphodiesterase 6H): inhibitor; mechanism of action; pKi 6.9; enzyme
- PDE8B (phosphodiesterase 8B): inhibitor; mechanism of action; pIC50 4.3; enzyme
- PDE6C (phosphodiesterase 6C): inhibitor; mechanism of action; pKi 6.9; enzyme
- PDE1B (phosphodiesterase 1B): inhibitor; mechanism of action; pIC50 4.35; enzyme
- PDE1A (phosphodiesterase 1A): inhibitor; mechanism of action; pIC50 4.35; enzyme
- PDE5A (phosphodiesterase 5A): inhibitor; mechanism of action; pIC50 6.28; enzyme
- PDE7A (phosphodiesterase 7A): inhibitor; mechanism of action; pKi 6.22; enzyme
- PDE4A (phosphodiesterase 4A): inhibitor; mechanism of action; pIC50 5.802; enzyme
- PDE1C (phosphodiesterase 1C): inhibitor; mechanism of action; pIC50 4.35; enzyme
- SLC28A1 (solute carrier family 28 member 1): inhibitor; pKi 7.538; transporter
- PDE8A (phosphodiesterase 8A): inhibitor; mechanism of action; pIC50 5.1; enzyme
- PDE2A (phosphodiesterase 2A): inhibitor; mechanism of action; pIC50 5.49; enzyme
- PDE7B (phosphodiesterase 7B): inhibitor; mechanism of action; pIC50 6; enzyme
- PDE6B (phosphodiesterase 6B): inhibitor; mechanism of action; pKi 6.9; enzyme
- SLC29A4 (solute carrier family 29 member 4): inhibitor; pKi 5.9; transporter
- PDE6G (phosphodiesterase 6G): inhibitor; mechanism of action; pKi 6.9; enzyme
- SLC29A1 (solute carrier family 29 member 1 (Augustine blood group)): inhibitor; mechanism of action; pKi 8.5; transporter
- PDE3B (phosphodiesterase 3B): inhibitor; mechanism of action; pIC50 4.37; enzyme
- PRUNE1 (prune exopolyphosphatase 1): pIC50 6.11; enzyme
- PDE6D (phosphodiesterase 6D): inhibitor; mechanism of action; pKi 6.9; enzyme
- PDE10A (phosphodiesterase 10A): inhibitor; mechanism of action; pKi 6; enzyme
- PDE3A (phosphodiesterase 3A): inhibitor; mechanism of action; pIC50 4.37; enzyme
- PDE6A (phosphodiesterase 6A): inhibitor; mechanism of action; pKi 6.9; enzyme

Compound: dipyridamole
